GO term: endoplasmic reticulum-Golgi intermediate compartment membrane
Species: Gallus gallus
Database: Gene Ontology annotations
Description: The lipid bilayer surrounding any of the compartments of the endoplasmic reticulum (ER)-Golgi intermediate compartment system.
Identifier: GO:0033116
Synonyms: ER-Golgi intermediate compartment membrane
Parent terms: is a bounding membrane of organelle; part of endoplasmic reticulum-Golgi intermediate compartment
Aspect: cellular component
Evidence codes: IBA biological aspect of ancestor; IEA electronic annotation; ISS sequence or structural similarity

Genes annotated directly (7):
- SURF4 (surfeit 4): located in, IEA; ISS
- TM6SF2 (transmembrane 6 superfamily member 2): is active in, IBA | located in, IEA
- TMEM173 (transmembrane protein 173): is active in, IEA | located in, IEA; ISS
- RAB2A (RAB2A, member RAS oncogene family): located in, ISS; IEA
- MPPE1 (metallophosphoesterase 1): located in, IEA; ISS
- SEC22B (SEC22 homolog B, vesicle trafficking protein): located in, ISS; IEA
- WHAMM (WAS protein homolog associated with actin, golgi membranes and microtubules): is active in, IBA | located in, IEA

Genes annotated directly: located in, IEA (13):
ERGIC3 RAB43 VMA21 ERGIC2 LAMP5 PLPP3 TMED7 TMED3 TMED2 TMED5 TMEM199 STX17 ERGIC1
